Organism: Danio rerio
Source: FishEnrichr library GO Molecular Function 2018
Set type: genes annotated to a Gene Ontology molecular function

Genes (19):
fut9b.6, fut8a, fut9d, fut9a, fut9b.3, pofut4, gmds, fut8b, zgc:165582, fut9b.5, si:ch1073-440p11, fut7, pofut3, ft1, fut9b.4, ctu1, fut9b.1, pofut2, ft2

Gene list: fucosyltransferase activity (GO:0008417)
